Gene list: HP_UNUSUAL_ASPERGILLUS_INFECTION
Species: Homo sapiens
Database: MSigDB 2026.2.Hs, Human Phenotype Ontology
Description: Unusual Aspergillus infection. Increased susceptibility to Aspergillus infections as manifested by recurrent or severe/invasive infection with Aspergillus, or by Aspergillus infection occurring in an unusual anatomical location. []
Exact source: HP:5210099

Members (25):
- HMOX1 (heme oxygenase 1)
- STX1A (syntaxin 1A)
- SLC9A3 (solute carrier family 9 member A3)
- CEACAM3 (CEA cell adhesion molecule 3)
- AK2 (adenylate kinase 2)
- SLC6A14 (solute carrier family 6 member 14)
- MIF (macrophage migration inhibitory factor)
- SLC11A1 (solute carrier family 11 member 1)
- SERPINA1 (serpin family A member 1)
- TGFB1 (transforming growth factor beta 1)
- CYBA (cytochrome b-245 alpha chain)
- NCF2 (neutrophil cytosolic factor 2)
- EDNRA (endothelin receptor type A)
- STAT1 (signal transducer and activator of transcription 1)
- CEACAM6 (CEA cell adhesion molecule 6)
- CFTR (CF transmembrane conductance regulator)
- KCNN4 (potassium calcium-activated channel subfamily N member 4)
- NCF1 (neutrophil cytosolic factor 1)
- HFE (homeostatic iron regulator)
- DCTN4 (dynactin subunit 4)
- GSTM3 (glutathione S-transferase mu 3)
- GCLC (glutamate-cysteine ligase catalytic subunit)
- CLCA4 (chloride channel accessory 4)
- CYBB (cytochrome b-245 beta chain)
- SLC26A9 (solute carrier family 26 member 9)
